Organism: Mus musculus
Source: miEAA, miRTarBase mature

microRNAs (1):
mmu-miR-30e-5p

microRNA set: Abat
